Laterality Defects, Autosomal Dominant
Homo sapiens, Rat Genome Database disease ontology annotations

Identifier: DOID:9005315
Parent terms: is a visceral heterotaxy
Evidence codes: IAGP association of genotype and phenotype

Genes annotated directly: IAGP from ClinVar (5):
DNAH11, DNAH2, FLNA, RNF128, SMC6
